Organism: Homo sapiens
Source: DisGeNET, all sources
Class: Laboratory Procedure

Score 0.1 to 0.3 (15):
ACTN1, G6PD, GATA1, PKLR, RHAG, RPS14, UMPS, CASK, KIF23, TRNT1, GLRX5, CDIN1, CDAN1, TMPRSS6, NHLRC2

Disease: Anisocyte Measurement
UMLS: C2698117
